Organism: Homo sapiens
Source: Harmonizome dataset GlyGen Glycosylated Proteins
Set type: glycan
Association: protein-ligand (chemical) associations curated from protein association studies
Measurement: association by literature curation

Genes (29):
ACAN ADGRG6 APOD BTN1A1 CEL CGA F9 FOLR1 FSHB GPI HP IGHM ITGA5 ITGB1 KNG1 LAMP2 MMRN2 NPRL3 ORM1 ORM2 PLG PTGDS PTPRF SERPINA1 SERPINA3
SERPINA4 SERPING1 SLC3A2 UMOD

Set: G66088HZ
Link: https://glygen.org/glycan/G66088HZ
